platelet formation (GO:0030220)
Rattus norvegicus, miEAA, GO Annotations indirect mature

microRNAs (1):
rno-miR-133a-5p
